neonatal nephrocutaneous inflammatory syndrome
Homo sapiens, Rat Genome Database disease ontology annotations

An autoinflammatory disease characterized by intrauterine growth retardation and premature birth, fragile infection-prone skin, and nephromegaly with tubular dysfunction that has material basis in mutation in homozygous or compound heterozygous mutation in the EGFR gene on chromosome 7p11.

Identifier: DOID:0061191
Synonyms: neonatal inflammatory skin and bowel disease 2; NISBD2; NNCIS
Parent terms: is a autosomal recessive disease; is a autoinflammatory disease; is a myocarditis; is a Neonatal Inflammatory Skin and Bowel Disease
Evidence codes: IAGP association of genotype and phenotype

Genes annotated directly (1):
- EGFR (epidermal growth factor receptor): IAGP from ClinVar; IAGP from ClinVar PMID:20823418; IAGP from ClinVar PMID:24691054; 2 more | susceptibility, IAGP from OMIM
